# betaxolol

Organism: Homo sapiens
Source: DSigDB
Evidence: ChEMBL activity

Targets (1):
- ADRB1 (adrenoceptor beta 1)
